microRNA set: positive regulation of cell-matrix adhesion
Species: Homo sapiens
Database: miEAA, miRPathDB GO Biological process mature

microRNAs (13):
- hsa-miR-124-3p
- hsa-miR-1-3p
- hsa-miR-27a-5p
- hsa-miR-29b-3p
- hsa-miR-126-3p
- hsa-miR-206
- hsa-miR-145-5p
- hsa-miR-744-5p
- hsa-miR-296-5p
- hsa-miR-29a-3p
- hsa-miR-199a-5p
- hsa-miR-29c-3p
- hsa-miR-155-5p
